Organism: Homo sapiens
Source: DrugCentral

Targets (8):
- GABRA1 (gamma-aminobutyric acid type A receptor subunit alpha1): pIC50 6.29; ion channel
- GABRA2 (gamma-aminobutyric acid type A receptor subunit alpha2): pIC50 6.29; ion channel
- GABRA3 (gamma-aminobutyric acid type A receptor subunit alpha3): pIC50 6.29; ion channel
- GABRA4 (gamma-aminobutyric acid type A receptor subunit alpha4): pIC50 6.29; ion channel
- GABRA5 (gamma-aminobutyric acid type A receptor subunit alpha5): pIC50 6.29; ion channel
- GABRA6 (gamma-aminobutyric acid type A receptor subunit alpha6): pIC50 6.29; ion channel
- SLC47A1 (solute carrier family 47 member 1): pIC50 4.75; transporter
- TOP2B (DNA topoisomerase II beta): pIC50 6.22; enzyme

Compound: norfloxacin
